# nicotinate nucleotide salvage

Organism: Saccharomyces cerevisiae S288C
Source: Gene Ontology annotations
Aspect: biological process
Evidence codes: IDA direct assay; IGI genetic interaction; IMP mutant phenotype

The generation of nicotinate nucleotide without de novo synthesis.

Genes annotated directly (4):
- PNC1 (nicotinamidase): involved in, IMP PMID:11901108
- NPT1 (nicotinate phosphoribosyltransferase): involved in, IDA PMID:11884393
- URH1 (trifunctional uridine nucleosidase/nicotinamide riboside hydrolase/nicotinic acid riboside hydrolase): involved in, IGI with NRK1 PMID:17482543
- PNP1 (purine-nucleoside phosphorylase): involved in, IGI with NRK1 PMID:17482543

Identifier: GO:0019358
Synonyms: nicotinate nucleotide biosynthesis, salvage pathway; nicotinate nucleotide biosynthetic process, salvage pathway
Parent terms: is a nicotinate nucleotide biosynthetic process; is a pyridine nucleotide salvage
